# Fance

Organism: Mus musculus
Source: miEAA, NPInter mature

microRNAs (5):
mmu-miR-128-3p, mmu-miR-144-3p, mmu-miR-346-5p, mmu-miR-6539, mmu-miR-802-5p
